microRNA set: SLC9A9
Species: Homo sapiens
Database: miEAA, NPInter precursor

microRNAs (2):
- hsa-mir-6807
- hsa-mir-6766
